# BL906 (TP73)

Organism: Homo sapiens
Source: Harmonizome dataset NURSA Protein Complexes
Set type: protein complex
Association: protein-protein complex associations by identification of protein in complex recovered using IP-MS
Measurement: protein complex by immuno-precipitation followed by mass spectrometry

Genes (109):
GAR1, TOP1MT, C4A, RPLP0, DDX3Y, OBI1, DSG1, TOP2A, ACTL6A, RUVBL1, MAD1L1, HSPA5, H2BC13, TRIM28, EXOSC10, RPS16, RBM10, RPS18, CCT5, TOP2B, RUVBL2, DDX21, HSPA8, MKI67, HSP90AA1,
RBM39, RPL7A, RPL23A, ERH, EXOSC9, KLHL7, MATR3, PRDX2, RPS3, UTP3, GTF2I, DSP, CCAR2, TRA2A, RPS13, ZNF639, DDX54, LMNA, DDX39A, RPS4Y1, MYL6, PTMA, NUCLEOLIN, VIM, RPL13,
HSPB1, EEF1A1, HNRNPK, DCD, HSP90AB1, TUBA1C, TARDBP, NUMA1, TUBB, GLP2R, ACTB, TXN, EXOSC3, MTA3, PCBP1, RBBP4, RPL18, STX2, NOP2, TARBP1, HNRNPU, CDC5L, FLNA, PTBP1, RPS19,
KIF4A, EPRS1, HSPA1A, NAT10, RFC2, PCBP2, TUBB4B, CCT3, RPS14, RAB37, NDUFC1, RFC1, RPL27, CALML5, RFC4, RPL12, POLDIP3, PRPF19, HSPA1L, PBRM1, TBC1D4, TRIP13, NFYA, GSTM2, PARP1,
LRP1B, SNU13, DFFA, DDX17, ARL1, ZBTB2, H2AZ2, NTAQ1, SHROOM3
